# PD226597

Organism: Homo sapiens
Source: Probes & Drugs

Targets (5):
- NPC1 (NPC intracellular cholesterol transporter 1): biochemical pActivity 6.3
- PHKA2 (phosphorylase kinase regulatory subunit alpha 2): biochemical pActivity 5.07
- PKM (pyruvate kinase M1/2): biochemical pActivity 5.07
- RAB9A (RAB9A, member RAS oncogene family): biochemical pActivity 6.45
- RORC (RAR related orphan receptor C): biochemical pActivity 5.0
